# HEY1 (hes related family bHLH transcription factor with YRPW motif 1)

Organism: Homo sapiens
Source: ChEA3 tissue library, endocrine glands
Content: genes co-expressed with the factor in samples of this tissue

Co-expressed genes (300):
OR13E1P, PPP1R3D, AC008268.2, NODAL, RP4-791K14.2, ADAMTS8, HDC, MRGPRX3, ANKRD34A, CHRNB2, PACSIN1, RP11-540D14.8, OVCH2, ZNF324B, PXT1, FXYD3, ZNF812P, GNAT2, AL022578.1, APOA5, DIPK1C, TMPRSS5, AC069368.3, UCP3, SAXO1,
HRCT1, SGCG, AC011295.1, BCRP8, BPIFA4P, RP11-475E11.9, AC003002.4, PITX2, AC003002.6, ANKRD34C, HNRNPCL3, PMS2P7, POU2F3, PPDPFL, KLF1, SUMO2P17, SETP3, H2AC10P, NPPC, LONRF2P2, FBXO39, SUPT20HL1, SOX21, ROPN1, MYADML2,
TMPRSS11E, TNMD, RP4-614C10.1, CH17-124M20.1, OR10AE3P, CYCSP26, ZNRF2P3, RP11-554D15.2, HNRNPCL4, GTF2F2P2, LRRC14B, AC026954.6, TGM7, CTD-2006C1.13, DEFA4, AC067940.1, HMGB3P22, TRAV4, CRCT1, TRAV26-2, H3C6, CTD-2224J9.8, FAM74A3, NUAK1, TRAV10,
PCDHB6, RP11-54F2.1, TLK1P1, GSC, SCN5A, DMRTC1, LRRC53, AC018755.18, RP11-382B18.3, SOX10, KRT6B, ADRB2, TRBV10-3, SOX3, CLCA1, RASSF10, APOA4, OR2K2, KLHL38, FOXA1, TMEM71, SMR3B, CTC-559E9.12, VN1R83P, SLC35C1,
RP11-311D14.1, RP11-259G18.1, C19orf81, PPM1B, SEMA6C, USP43, RNF39, RP11-720N19.1, FCF1P1, TULP1, ZBED8, MAB21L1, TMEM187, ENPP7P2, XXBAC-BPG248L24.12, ALG1L13P, CSF3, RP11-336N8.3, VSIG10L, FP325317.1, C6orf52, FXYD1, SLC39A2, MYPN, H2BC20P,
SEPTIN7P9, ZNF815P, AC005077.8, CERS3, EN1, IL32, HSD11B1, SYCE3, TMEM121B, SLC26A3, MCHR1, BTBD10P2, TREHP1, WNT2, LNP1, SOX2, SDR16C5, ASB2, NLRP14, NTF4, ATF1, CNNM3, TRPV6, C2CD4B, ZGPAT,
MAGED4, OR7E8P, NKX3-2, AL121578.7, H3C11, IL23A, CT476828.21, CT476828.5, NKX6-3, GAPDHP47, CPA1, RP11-797J4.1, RP11-211G3.2, OLIG3, DUX4L26, RTL1, LOC100421166, RHOV, FOXJ2, AC090505.5, MARK2P9, RP11-90E9.1, NHERF4, C9orf50, PCDHGA4,
RPL12P2, CPNE9, SCDP1, C18orf63, EIF1AX, KLK8, NKX2-3, CLC, RFESD, MED15P5, TMEM132C, TRIM80P, IRX4, SMPX, AC004076.9, H3-7, TBC1D3P3, WRAP53, POU4F2, ZSWIM3, ADGRF3, GJA8, SBK2, CTD-3222D19.2, PTPRT,
SLC13A2, RP11-343C2.10, PRAMENP, ERG, YAP1P1, ACOD1, CH17-164J11.1, ADRB1, NAP1L1P2, DNAJB12, C8A, METTL1, CCL4L2, MEOX2, LLNLR-304A6.2, RP11-496I2.4, OR1N1, DCLK3, RP11-167N4.5, PASD1, TUBA3GP, U91328.2, RBM14-RBM4, RPL5P31, MED15P3,
STK39, DPPA3P1, OR4C49P, FUCA1P1, RP11-583F24.5, RP13-539F13.2, NBPF13P, ABCB5, CTD-3105H18.16, AC009947.5, RP11-411B10.5, DNM1P24, OR4F6, ALG1L6P, CTD-3187F8.7, PACSIN3, LCN1, LCN8, ZDHHC20P1, KHDC1L, ARL5AP2, RP11-142I2.1, DNM1P32, AC011513.3, RPL17P45,
OR7H2P, RAC1P6, HMGN2P16, GOT2P5, CYCSP53, CPNE6, DNM1P50, RP11-640M9.4, RP11-349A22.2, MMD2, RP11-697E2.9, OR6C66P, IGLVIV-64, MTCO3P20, TMEM225, RP11-430K21.2, IGLV3-12, OR5BC1P, AC007204.3, RPL26P3, RP11-573M3.3, RP11-402P6.13, CTD-2008P7.7, AC066692.3, SUMO2P2,
NEUROD6, RP11-341B24.3, WBP1, IGHV3-75, RPL7AP25, HES1, CTD-2135J3.4, OR5M2P, RP11-427G18.1, ANKRD36BP1, SPSB1, LRRC74A, USP17L18, AGXT2, DBP, RP11-615I2.3, KRT18P45, AMYP1, RP4-614C10.4, RP11-723O4.6, ABCF3, CABCOCO1, AP000403.3, RP11-195F19.5, CTB-31N19.2
